GO term: heat generation
Species: Rattus norvegicus
Database: Gene Ontology annotations
Description: Any homeostatic process in which an organism produces heat, thereby raising its internal temperature.
Identifier: GO:0031649
Parent terms: is a temperature homeostasis
Child terms with annotated genes: fever generation (5)
Aspect: biological process
Evidence codes: ISO sequence orthology; ISS sequence or structural similarity

Genes annotated directly (4):
- Adrb3 (adrenoceptor beta 3): acts upstream of or within, ISO
- Mup4l1 (major urinary protein 4 like 1): involved in, ISS
- Adrb2 (adrenoceptor beta 2): acts upstream of or within, ISO
- Adrb1 (adrenoceptor beta 1): acts upstream of or within, ISO

Further genes annotated to more specific terms (5):
- Epha3 (Eph receptor A3)
- Il1b (interleukin 1 beta)
- Il1rn (interleukin 1 receptor antagonist)
- Ptger3 (prostaglandin E receptor 3)
- Trpv1 (transient receptor potential cation channel, subfamily V, member 1)
